N-cadherin signaling pathway
Rattus norvegicus, Rat Genome Database Pathway Ontology annotations

N-cadherin, or neuronal cadherin, is predominantly expressed in the brain. The pathway plays important roles in learning and memory.

Identifier: PW:0000993
Parent terms: is a classical cadherin signaling pathway
Evidence codes: ISO sequence orthology

Genes annotated directly: ISO from PID (36):
Axin1, Calm1, Calm2, Calm3, Camk2g, Cdc42, Cdh2, Cnr1, Ctnna1, Ctnnb1, Ctnnd1, Cttn, Dagla, Daglb, Dctn1, Fer, Fgfr1, Gap43, Gja1, Gria2, Gsn, Jup, Kif5b, Lrp5, Mapk8,
Mapre1, Myl2, Pik3ca, Pik3r1, Pip5k1c, Plcg1, Ptpn1, Ptpn11, Rac1, Rhoa, Rock1
